GO term: alpha,alpha-trehalase activity
Species: Sus scrofa
Database: Gene Ontology annotations
Description: Catalysis of the reaction: alpha,alpha-trehalose + H2O = 2 D-glucose.
Identifier: GO:0004555
Parent terms: is a trehalase activity
Aspect: molecular function
Evidence codes: IBA biological aspect of ancestor; IEA electronic annotation

Genes annotated directly (1):
- TREH (trehalase): enables, IEA; IBA
